# Stage III Breast Cancer AJCC v6

Organism: Homo sapiens
Source: Enrichr library DisGeNET
Set type: genes associated with a disease
Resource: https://www.disgenet.org

Genes (9):
BCL2, BRCA1, CHEK2, CYP19A1, ERBB2, MDM2, MT-CO2, PGR, TP53
